Organism: Rattus norvegicus
Source: Reactome, Enrichment Map gene sets
Note: members projected from human orthologs

Genes (14):
Cyp11b1, Cyp11b2, Cyp11b3, Cyp17a1, Cyp21a1, Hsd11b1, Hsd11b2, Hsd3b, Hsd3b1, Hsd3b2, Hsd3b5, Hsd3b5-ps1, Pomc, Serpina6

Pathway: Glucocorticoid biosynthesis
Identifier: 10184939
